Organism: Homo sapiens
Source: Harmonizome
Gene-disease associations curated from genetic association studies

F2, F5, JAK2 (apoplexy; pulmonary embolism; pulmonary embolisms; stroke; thrombosis; venous thrombosis; disease cluster belonging to disease group cardiovascular (Genetic Association Database))
ELMO1 (chronic renal failure; diabetes mellitus type ii; diabetes mellitus, type 2; diabetic nephropathies; diabetic nephropathy; kidney failure, chronic; disease cluster belonging to disease group unknown (Genetic Association Database))
ACE (coronary restenosis; coronary stenosis; graft occlusion, vascular; disease cluster belonging to disease group cardiovascular (Genetic Association Database))
AGT, IL6 (cardiovascular diseases; kidney failure, acute; postoperative complications; pulmonary disease, chronic obstructive; disease cluster belonging to disease group cardiovascular (Genetic Association Database))
LIPC (low hepatic lipase activity; disease cluster belonging to disease group other (Genetic Association Database))
APOE (alzheimer disease; alzheimer's disease; arteriosclerosis; disease cluster belonging to disease group neurological (Genetic Association Database))
CD14 (cardiovascular disease; carotid artery damage; disease cluster belonging to disease group cardiovascular (Genetic Association Database))
EFEMP1 (familial age-related macular degeneration; disease cluster belonging to disease group vision (Genetic Association Database))
VWF (von willebrand disease type 2n)
E2F1 (lung carcinomas; disease cluster belonging to disease group cancer (Genetic Association Database))
APOB (coronary heart disease and serum very low density lipopro; disease cluster belonging to disease group cardiovascular (Genetic Association Database))
PON2 (diabetes, type 2; stroke, ischemic; disease cluster belonging to disease group metabolic (Genetic Association Database))
AR, ESR1, ESR2 (colon cancer; rectal cancer; disease cluster belonging to disease group cancer (Genetic Association Database))
CYP1A1, OGG1 (adenocarcinoma of the lung; disease cluster belonging to disease group cancer (Genetic Association Database))
OGG1 (chromosome breakage; dna damage; myelodysplastic syndromes; disease cluster belonging to disease group unknown (Genetic Association Database))
PLCL1 (hip bone size; Is a quantification of the size of a human hip bone. (Experimental Factor Ontology, EFO_0004844))
LTA, TNF (cytokine response; disease cluster belonging to disease group unknown (Genetic Association Database))
ACE (hypertension; obesity; weight loss; disease cluster belonging to disease group metabolic (Genetic Association Database))
CBS, MTHFR, MTR, MTRR, RFC1 (homocysteine metabolism, cognition, and white matter lesions; disease cluster belonging to disease group neurological (Genetic Association Database))
FAAH, FGF2, UGT1A9 (gastrointestinal diseases)
CYP11B2 (cerebral white matter hyperintensities; disease cluster belonging to disease group neurological (Genetic Association Database))
SLCO1B1 (arterial occlusive diseases; diabetes mellitus; muscular diseases; myocardial infarction; disease cluster belonging to disease group cardiovascular (Genetic Association Database))
HLA-C, KIR2DS1 (abortion, habitual; pre-eclampsia; disease cluster belonging to disease group reproduction (Genetic Association Database))
CX3CR1 (coronary artery disease, occlusive; disease cluster belonging to disease group cardiovascular (Genetic Association Database))
IFNL3 (hepatitis c, chronic; hiv infections; [x]human immunodeficiency virus disease; disease cluster belonging to disease group infection (Genetic Association Database))
KCNH2 (death, sudden, cardiac; long qt syndrome; sudden cardiac death; disease cluster belonging to disease group cardiovascular (Genetic Association Database))
CTLA4 (chronic ulcerative colitis; colitis, ulcerative; crohn disease; crohn's disease; inflammation; inflammatory bowel disease, nos; inflammatory bowel diseases; disease cluster belonging to disease group immune (Genetic Association Database))
CYP2C9, GP1BA, GP6 (hemorrhage; thrombosis; disease cluster belonging to disease group cardiovascular (Genetic Association Database))
PIK3CA (breast neoplasms; carcinoma in situ; mammary neoplasms; neoplasm invasiveness; disease cluster belonging to disease group cancer (Genetic Association Database))
ACP1 (haptoglobin development; disease cluster belonging to disease group developmental (Genetic Association Database))

Collection: GAD Gene-Disease Associations
